microRNA set: GO0009103 lipopolysaccharide biosynthetic process
Species: Homo sapiens
Database: miEAA, miRWalk GO mature

microRNAs (16):
hsa-miR-324-5p, hsa-miR-21-5p, hsa-miR-505-5p, hsa-miR-155-5p, hsa-miR-375-3p, hsa-miR-532-3p, hsa-miR-196a-5p, hsa-miR-124-3p, hsa-miR-335-5p, hsa-miR-744-5p, hsa-miR-98-5p, hsa-miR-421, hsa-miR-320b, hsa-miR-34a-5p, hsa-miR-320a-3p, hsa-miR-24-3p
